Organism: Xenopus laevis
Source: Alliance of Genome Resources disease annotations
Evidence codes: IEA electronic annotation

Associated genes (8):
- adamts13.L (ADAM metallopeptidase with thrombospondin type 1 motif 13 L homeolog): marker via orthology, IEA based on ADAMTS13 (Hsa)
- cd40lg.L: marker via orthology, IEA based on CD40LG (Hsa)
- cd40lg.S: marker via orthology, IEA based on CD40LG (Hsa)
- erbb2.L (erb-b2 receptor tyrosine kinase 2 L homeolog): marker via orthology, IEA based on ERBB2 (Hsa)
- erbb2.S (erb-b2 receptor tyrosine kinase 2 S homeolog): marker via orthology, IEA based on ERBB2 (Hsa)
- fas.S (Fas cell surface death receptor S homeolog): implicated via orthology, IEA based on FAS (Hsa)
- faslg.L (Fas ligand L homeolog): implicated via orthology, IEA based on FASLG (Hsa)
- faslg.S (Fas ligand S homeolog): implicated via orthology, IEA based on FASLG (Hsa)

Disease: HELLP syndrome
A severe pre-eclampsia characterized by hemolysis, elevated liver enzyme and low platelet count.
Identifier: DOID:13133
Synonyms: hemolysis, elevated liver enzymes, lowered platelets
Parent terms: is a severe pre-eclampsia; is a syndrome
